Organism: Homo sapiens
Source: Harmonizome dataset GlyGen Glycosylated Proteins
Set type: glycan
Association: protein-ligand (chemical) associations curated from protein association studies
Measurement: association by literature curation

Genes (14):
- CD109 (CD109 molecule)
- SEZ6L2 (seizure related 6 homolog like 2)
- APP (amyloid beta precursor protein)
- MMRN2 (multimerin 2)
- PXDN (peroxidasin)
- SERPING1 (serpin family G member 1)
- F12 (coagulation factor XII)
- ADGRG6 (adhesion G protein-coupled receptor G6)
- CDH2 (cadherin 2)
- LGALS3BP (galectin 3 binding protein)
- GPLD1 (glycosylphosphatidylinositol specific phospholipase D1)
- SVEP1 (sushi, von Willebrand factor type A, EGF and pentraxin domain containing 1)
- ART4 (ADP-ribosyltransferase 4 (inactive) (Dombrock blood group))
- ACE (angiotensin I converting enzyme)

Gene list: G35107SO
Link: https://glygen.org/glycan/G35107SO
